Relations of Homo sapiens NR2E1 in curated interaction databases, through Pathway Commons

NR2E1 interacts with ARL10 (IntAct/BioGRID) [PMID 26186194, 28514442, 33961781]; ATN1 (BioGRID) [PMID 16481466, 22675500]; BCL11A (BioGRID) [PMID 22675500, 23975195]; CARNMT1 (IntAct/BioGRID) [PMID 26186194, 28514442, 33961781]; CIC (BioGRID) [PMID 29844126]; CIZ1 (IntAct/BioGRID) [PMID 26186194, 28514442, 33961781]; DCAF6 (IntAct/BioGRID) [PMID 26186194, 28514442, 33961781, 36688959]; DDX5 (BioGRID) [PMID 26965827]; DGCR8 (BioGRID) [PMID 26965827]; DNMT3L (BioGRID) [PMID 24952347]; DROSHA (BioGRID) [PMID 26965827]; ERBIN (BioGRID) [PMID 15123239]; GNB4 (BioGRID) [PMID 26186194]; GSE1 (BioGRID) [PMID 18391013]; HDAC1 (BioGRID) [PMID 18391013]; HDAC2 (IntAct/BioGRID) [PMID 18391013, 28420882]; HDAC3 (BioGRID) [PMID 17873065]; HDAC5 (BioGRID) [PMID 17873065, 26965827]; HDAC7 (BioGRID) [PMID 17873065]; IMPDH1 (BioGRID) [PMID 26186194]; KDM1A (IntAct/BioGRID) [PMID 18391013, 28420882, 36321378]; MECR (BioGRID) [PMID 33961781]; MTDH (IntAct/BioGRID) [PMID 26186194, 28514442]; NSD1 (BioGRID) [PMID 23975195]; POLR1F (BioGRID) [PMID 26186194].
NR2E1 interacts with RCOR1 (BioGRID) [PMID 18391013]; RERE (BioGRID) [PMID 16481466]; RGPD5 (IntAct/BioGRID) [PMID 26186194, 28514442, 33961781]; RGPD6 (IntAct/BioGRID) [PMID 26186194, 28514442, 33961781]; SCRIB (IntAct) [PMID 24550280]; SMARCA4 (IntAct) [PMID 28420882]; SMARCC1 (IntAct) [PMID 28420882]; SMURF1 (BioGRID) [PMID 27048878]; SP1 (BioGRID) [PMID 20599619]; SUFU (IntAct/BioGRID) [PMID 26186194, 28514442, 33961781]; TMSB10 (BioGRID) [PMID 26186194]; TNRC6C (IntAct/BioGRID) [PMID 26186194, 28514442, 33961781]; UPF3B (BioGRID) [PMID 26186194]; VRK3 (IntAct/BioGRID) [PMID 26186194, 28514442, 33961781]; ZMYM2 (BioGRID) [PMID 18391013].